Relations of Homo sapiens EXOC4 in MSigDB transcription factor motif sets, through Pathway Commons

EXOC4 has its expression controlled by FOXO4.